Dicerorhinus sumatrensis harrissoni: curated Gene Ontology annotations
Source: UniProt-GOA
Evidence codes: ISS sequence or structural similarity

melanosome organization (biological process, GO:0032438)
- APOE (Apolipoprotein E): involved in, ISS

extracellular exosome (cellular component, GO:0070062)
- APOE: located in, ISS

extracellular region (cellular component, GO:0005576)
- APOE: located in, ISS

extracellular vesicle (cellular component, GO:1903561)
- APOE: located in, ISS

multivesicular body, internal vesicle (cellular component, GO:0097487)
- APOE: located in, ISS
